Factor: ATF7 (activating transcription factor 7) (part 3 of 4)
Species: Homo sapiens
Database: GTRD 20.06
Method: at least one ChIP-seq meta-cluster of the factor in the promoter, -1000 to +100 bp from the transcription start site

Bound genes, continued:
HSPE1-MOB4, HSPG2, HSPH1, HTATSF1, HTD2, HTR3A, HTR3B, HTR5A, HTRA2, HTT, HTT-AS, HUS1, HUWE1, HVCN1, HYAL2, HYAL3, HYCC1, HYCC2, HYDIN, HYOU1, HYOU1-AS1, HYPK, IARS1, IBA57-DT, ICA1L,
ICAM2, ICAM4, ICE1, ICE2, ICMT, ICMT-DT, ID1, ID2, ID2-AS1, IDH1, IDH3A, IDH3B, IDH3G, IDI1, IDO2, IDS, IDUA, IER2, IER5, IFFO2, IFI16, IFI30, IFI35, IFI6, IFIH1,
IFIT5, IFNA2, IFNG, IFNGR1, IFRD1, IFRD2, IFT122, IFT172, IFT20, IFT25, IFT27, IFT38, IFT43, IFT46, IFT52, IFT56, IFT57, IFT70B, IFT74, IFT80, IFT81, IGBP1, IGDCC4, IGF1, IGF1R,
IGF2BP2, IGF2BP3, IGFL1, IGFL4, IGHMBP2, IGHV1-3, IGHV3-63, IGHV3-73, IGKV1D-17, IGKV3D-20, IGLV1-51, IGLV2-8, IGLV3-19, IGLV3-32, IGLV6-57, IGLVI-70, IGSF3, IGSF8, IGSF9, IGSF9B, IK, IKBKB, IKBKB-DT, IKBKG, IKZF1,
IKZF2, IKZF3, IKZF4, IL10RA, IL10RB, IL12A, IL13RA1, IL13RA2, IL15RA, IL16, IL17RB, IL17RC, IL17RD, IL18R1, IL18RAP, IL19, IL1R1, IL20RB, IL21R, IL23A, IL23R, IL2RB, IL2RG, IL32, IL33R,
IL34, IL36RN, IL40, IL4R, IL5, IL5RA, IL6, IL6R, IL6R-AS1, IL6ST, IL7R, IL9R, ILF2, ILF3, ILF3-DT, ILK, ILKAP, ILRUN, ILRUN-AS1, IMMP2L, IMPA2, IMPACT, IMPDH1, IMPDH2, INAFM1,
INAFM2, INAVA, INCA1, INF2, ING1, ING2, ING2-DT, ING3, ING4, ING5, INHA, INHBE, INIP, INKA2, INO80, INO80B, INO80B-WBP1, INO80C, INO80D, INO80E, INPP1, INPP4A, INPP5A, INPP5B, INPP5D,
INPP5J, INPPL1, INSIG1, INSIG1-DT, INSIG2, INSR, INTS1, INTS10, INTS11, INTS12, INTS14, INTS15, INTS3, INTS6, INTS6-AS1, INTS6L, INTS7, INTS9, INTU, INVS, IP6K1, IPO11, IPO4, IPO5, IPO8,
IPO9, IPO9-AS1, IPPK, IQCC, IQCE, IQCF3, IQCF4P, IQCH, IQCH-AS1, IQCN, IQGAP2, IQGAP2-AS1, IQGAP3, IQSEC1, IQSEC2, IQSEC3, IRAG1-AS1, IRAG2, IRAK1BP1, IRAK4, IREB2, IRF1, IRF2, IRF2-DT, IRF2BP1,
IRF2BP2, IRF2BPL, IRF3, IRF8, IRF9, IRGQ, ISCA1, ISCA2, ISCU, ISG15, ISG20, ISG20L2, ISL2, ISLR2, IST1, ISY1, ISY1-RAB43, ITCH, ITFG1, ITFG2, ITGA1, ITGA2B, ITGA5, ITGA6, ITGA7,
ITGAE, ITGAL, ITGAM, ITGAV, ITGB1, ITGB1-DT, ITGB2, ITGB2-AS1, ITGB3, ITGB3BP, ITGB5, ITGB6, ITGB7, ITGB8, ITGBL1, ITIH1, ITM2A, ITPKA, ITPKB, ITPKB-IT1, ITPRID2, ITPRIP, ITSN1, ITSN2, IVNS1ABP,
IWS1, IZUMO1, JADE1, JADE2, JAG1, JAG2, JAK1, JAK3, JARID2, JARID2-AS1, JDP2, JMJD1C, JMJD8, JMY, JOSD1, JOSD2, JPH2, JPT1, JPT2, JPX, JSRP1, JUND, JUP, KANK3, KANSL1,
KANSL2, KANSL3, KAT2A, KAT5, KAT6A, KAT6B, KAT7, KAT8, KATNA1, KATNB1, KATNBL1, KATNIP, KAZALD1, KAZALD1-DT, KAZN, KBTBD11-OT1, KBTBD2, KBTBD3, KBTBD4, KBTBD6, KBTBD6-DT, KBTBD7, KCNAB2, KCNB1, KCNC3,
KCND1, KCNG3, KCNH1, KCNH2, KCNH4, KCNH5, KCNIP2, KCNIP2-AS1, KCNJ10, KCNJ16, KCNJ4, KCNK1, KCNK12, KCNN1, KCNN2, KCNN3, KCNN4, KCNQ2, KCNQ4, KCNT1, KCTD1, KCTD10, KCTD14, KCTD15, KCTD16,
KCTD18, KCTD2, KCTD4, KCTD9, KDELR2, KDELR3, KDM1A, KDM1B, KDM2A, KDM2B, KDM3A, KDM3B, KDM4B, KDM4C, KDM4D, KDM5A, KDM5B, KDM5C, KDM6A, KDM6B, KDM8, KEAP1, KEL, KGD4, KHDC4,
KHDRBS3, KHSRP, KIAA0040, KIAA0232, KIAA0319L, KIAA0408, KIAA0513, KIAA0586, KIAA0753, KIAA0930, KIAA1143, KIAA1217, KIAA1671, KIAA1958, KIAA2013, KICS2, KIF11, KIF13A, KIF13B, KIF15, KIF18A, KIF18B, KIF1C, KIF20A, KIF21A,
KIF23, KIF23-AS1, KIF2A, KIF2C, KIF3A, KIF3B, KIF3C, KIF4A, KIF5C, KIF9, KIFAP3, KIFBP, KIFC1, KIFC3, KIRREL3, KLC1, KLC2, KLC4, KLF11, KLF13, KLF16, KLF2P2, KLF4, KLF6, KLF7,
KLHDC10, KLHDC2, KLHDC3, KLHDC4, KLHDC8A, KLHDC8B, KLHDC9, KLHL12, KLHL18, KLHL2, KLHL20, KLHL22, KLHL25P1, KLHL26, KLHL28, KLHL36, KLHL4, KLHL5, KLHL6, KLHL7, KLK15, KLK2, KLK8, KLKP1, KLRC2,
KLRK1-AS1, KMT2A, KMT2D, KMT2E, KMT5A, KMT5B, KMT5C, KNL1, KNSTRN, KNTC1, KPNA1, KPNA2, KPNA3, KPNA6, KPNB1, KPNB1-DT, KPTN, KRABD3, KRAS, KREMEN2, KRR1, KRT10, KRT10-AS1, KRT17, KRT18,
KRT18P26, KRT18P65, KRT19P3, KRT33A, KRT42P, KRT6A, KRT8, KRT80, KRTAP16-1, KRTAP2-4, KRTAP4-8, KRTAP5-14P, KRTAP5-AS1, KSR1, KTN1, KTN1-AS1, KXD1, KYAT1, KYAT3, L3MBTL1, L3MBTL3, L3MBTL4, LACTB, LACTB2-AS1, LAG3,
LAGE3, LAIR1, LAMA2, LAMP1, LAMP2, LAMTOR1, LAMTOR3, LAMTOR4, LANCL1, LANCL2, LAP3, LAPTM4A, LAPTM4B, LARGE1, LARGE2, LARP1, LARP1B, LARP4, LARP4B, LARP7, LARS1, LAS1L, LASP1, LAT2, LATS2,
LAX1, LBH, LBR, LCDR, LCIIAR, LCLAT1, LCMT1, LCMT1-AS1, LCN10, LCN15, LCN2, LCN8, LCOR, LCORL, LCP1, LDAH, LDB1, LDC1P, LDHA, LDHBP1, LDLR, LDLRAD4, LDLRAD4-AS3, LDLRAP1, LECT2,
LEF1, LEMD2, LEMD3, LENG8, LENG8-AS1, LENG9, LEO1, LERFS, LETM2, LGALS14, LGALS3BP, LGALS8, LGALS8-AS1, LGALS9C, LGI4, LGMN, LGR5, LHB, LHPP, LIAS, LIFR, LIG1, LIG4, LILRB1, LILRB3,
LILRB4, LIMA1, LIMCH1, LIMD1, LIMD2, LIMK1, LIMS1, LIN52, LIN54, LIN7C, LINC-PINT, LINC00173, LINC00200, LINC00240, LINC00303, LINC00305, LINC00343, LINC00383, LINC00426, LINC00463, LINC00471, LINC00494, LINC00528, LINC00570, LINC00607,
LINC00632, LINC00642, LINC00652, LINC00656, LINC00667, LINC00705, LINC00853, LINC00861, LINC00863, LINC00868, LINC00869, LINC00870, LINC00906, LINC00910, LINC00917, LINC00921, LINC00926, LINC00933, LINC00937, LINC00957, LINC00958, LINC00964, LINC00970, LINC01003, LINC01010,
LINC01015, LINC01018, LINC01029, LINC01038, LINC01053, LINC01089, LINC01091, LINC01097, LINC01101, LINC01124, LINC01128, LINC01132, LINC01144, LINC01149, LINC01159, LINC01169, LINC01206, LINC01215, LINC01258, LINC01262, LINC01270, LINC01273, LINC01275, LINC01291, LINC01317,
LINC01318, LINC01342, LINC01347, LINC01348, LINC01353, LINC01365, LINC01366, LINC01376, LINC01409, LINC01431, LINC01433, LINC01435, LINC01480, LINC01506, LINC01523, LINC01524, LINC01531, LINC01547, LINC01558, LINC01572, LINC01585, LINC01586, LINC01603, LINC01607, LINC01609,
LINC01629, LINC01635, LINC01679, LINC01695, LINC01708, LINC01711, LINC01778, LINC01827, LINC01844, LINC01852, LINC01864, LINC01871, LINC01874, LINC01884, LINC01931, LINC01941, LINC01960, LINC01962, LINC01968, LINC02003, LINC02009, LINC02014, LINC02015, LINC02028, LINC02029,
LINC02039, LINC02090, LINC02093, LINC02104, LINC02106, LINC02128, LINC02139, LINC02166, LINC02168, LINC02174, LINC02202, LINC02210, LINC02210-CRHR1, LINC02223, LINC02227, LINC02236, LINC02243, LINC02263, LINC02265, LINC02274, LINC02281, LINC02293, LINC02321, LINC02348, LINC02356,
LINC02361, LINC02366, LINC02380, LINC02392, LINC02403, LINC02404, LINC02443, LINC02453, LINC02454, LINC02502, LINC02507, LINC02525, LINC02550, LINC02572, LINC02579, LINC02583, LINC02593, LINC02608, LINC02613, LINC02614, LINC02615, LINC02642, LINC02709, LINC02739, LINC02762,
LINC02777, LINC02791, LINC02831, LINC02863, LINC02872, LINC02893, LINC02897, LINC02898, LINC02901, LINC02909, LINC02955, LINC02981, LINC02984, LINC03011, LINC03014, LINC03015, LINC03023, LINC03034, LINC03040, LINC03057, LINC03099, LINC03100, LINC03121, LINC03143, LINC03146,
LINC03234, LINC03236, LINGO1-AS2, LINS1, LIPA, LIPE, LIPH, LIPT1, LITAF, LIX1L-AS1, LL0XNC01-250H12.3, LLGL1, LLGL2, LLPH, LLPH-DT, LMAN2, LMAN2L, LMBR1, LMBR1L, LMBRD1, LMBRD2, LMCD1, LMF2, LMLN, LMNA,
LMNB1, LMNB1-DT, LMNTD2, LMO3, LMO4, LMTK2, LNC-LBCS, LNCATV, LNCMB1, LNCOC1, LNPK, LOC100128059, LOC100128362, LOC100128548, LOC100130357, LOC100130602, LOC100130612, LOC100132524, LOC100287355, LOC100288637, LOC100419572, LOC100419668, LOC100419977, LOC100420027, LOC100420096,
LOC100421402, LOC100421465, LOC100421468, LOC100421775, LOC100422418, LOC100422549, LOC100505942, LOC100506235, LOC100506444, LOC100507250, LOC100533848, LOC100631258, LOC100652758, LOC100996437, LOC101927018, LOC101927143, LOC101927237, LOC101927344, LOC101927377, LOC101927588, LOC101927609, LOC101927687, LOC101927702, LOC101927793, LOC101927896,
LOC101927993, LOC101928053, LOC101928446, LOC101928516, LOC101928525, LOC101928855, LOC101928965, LOC101929268, LOC101929408, LOC101929566, LOC101929662, LOC102723544, LOC102723690, LOC102723701, LOC102723834, LOC105274304, LOC105369167, LOC105369187, LOC105370024, LOC105370047, LOC105370460, LOC105370489, LOC105370777, LOC105370921, LOC105371090,
LOC105371129, LOC105371279, LOC105371574, LOC105371712, LOC105371734, LOC105371773, LOC105372424, LOC105372435, LOC105372725, LOC105373346, LOC105373411, LOC105373496, LOC105374524, LOC105375635, LOC105375743, LOC105375878, LOC105375903, LOC105375924, LOC105376292, LOC105376892, LOC105376944, LOC105377603, LOC105377730, LOC105377858, LOC105378242,
LOC105379311, LOC105379350, LOC105379388, LOC107984643, LOC107984948, LOC107985532, LOC107985688, LOC107985792, LOC107986178, LOC107986277, LOC107986281, LOC107986375, LOC107986837, LOC107986951, LOC122526780, LOC124900175, LOC124900179, LOC124900192, LOC124900193, LOC124900198, LOC124900205, LOC124900212, LOC124900217, LOC124900227, LOC124900245,
LOC124900275, LOC124900285, LOC124900306, LOC124900372, LOC124900409, LOC124900414, LOC124900433, LOC124900497, LOC124900558, LOC124900560, LOC124900637, LOC124901020, LOC124901355, LOC124901405, LOC124901449, LOC124901826, LOC124901990, LOC124902076, LOC124902453, LOC124902479, LOC124902769, LOC124902827, LOC124902860, LOC124902923, LOC124903031,
LOC124903372, LOC124903592, LOC124903629, LOC124903667, LOC124903852, LOC124903956, LOC124904154, LOC124904478, LOC124904613, LOC124904631, LOC124904642, LOC124904669, LOC124904671, LOC124904695, LOC124904701, LOC124904795, LOC124904917, LOC124906712, LOC124906892, LOC124909376, LOC127814295, LOC283683, LOC284788, LOC388282, LOC390251,
LOC390332, LOC391713, LOC442427, LOC730098, LOC730668, LOC791091, LOH12CR2, LONP1, LONP2, LONRF1, LONRF3, LOX, LOXHD1, LOXL1-AS1, LOXL3, LPAR1, LPAR2, LPAR6, LPGAT1, LPP, LPXN, LRBA, LRCH1, LRCH3, LRCH4,
LRFN3, LRFN4, LRGUK, LRIF1, LRIG1, LRIG2, LRIG3, LRP10, LRP11, LRP11-AS1, LRP12, LRP2BP, LRP6, LRPPRC, LRR1, LRRC14, LRRC20, LRRC23, LRRC25, LRRC27, LRRC32, LRRC34, LRRC37A3, LRRC37A5P, LRRC37A6P,
LRRC3C, LRRC40, LRRC41, LRRC42, LRRC46, LRRC51, LRRC56, LRRC57, LRRC59, LRRC61, LRRC71, LRRC77P, LRRC8A, LRRC8C, LRRC8C-DT, LRRFIP2, LRRIQ1, LRRN3, LRRTM2, LRRTM3, LRSAM1, LRWD1, LSG1, LSM10, LSM12,
LSM2, LSM4, LSM7, LSM8, LSMEM1, LSP1, LSR, LTA4H, LTBP1, LTBP2, LTBP3, LTBP4, LTBR, LTF, LTN1, LTV1, LUC7L, LUC7L2, LUC7L3, LUCAT1, LURAP1L-AS1, LUZP1, LY6E, LY6K, LY9,
LYAR, LYL1, LYN, LYNX1, LYPD5, LYPLA2, LYPLAL1, LYPLAL1-DT, LYRM1, LYSET, LYSMD1, LYST, LYVE1, LYZL6, LZIC, LZTFL1, LZTS2, MAB21L3, MACC1, MACC1-AS1, MACC1-OT1, MACF1, MACO1, MACROD2-AS1, MACROH2A1,
MAD2L1BP, MAD2L2, MADCAM1, MADD, MAEA, MAFA, MAFF, MAFG, MAFK, MAGEA12, MAGEA8, MAGEB1, MAGEB2, MAGEF1, MAGEH1, MAGIX, MAGOH, MAGOH-DT, MAGOHB, MAGT1, MAIP1, MAK, MAK16, MALAT1, MALSU1,
MAML2, MAML3, MAN1A1, MAN1B1, MAN1B1-DT, MAN1C1, MAN2A2, MANBAL, MANEAL, MANF, MAOA, MAP1A, MAP1B, MAP1LC3A, MAP1LC3B, MAP1S, MAP2K1, MAP2K2, MAP2K3, MAP2K4, MAP2K5, MAP2K5-DT, MAP2K6, MAP2K7, MAP3K10,
MAP3K11, MAP3K12, MAP3K13, MAP3K2, MAP3K2-DT, MAP3K21, MAP3K3, MAP3K6, MAP3K7, MAP3K9, MAP3K9-DT, MAP4, MAP4K1, MAP4K2, MAP4K5, MAP7-AS1, MAP7D1, MAP9, MAPK1, MAPK10, MAPK10-AS1, MAPK14, MAPK1IP1L, MAPK3, MAPK6,
MAPK6-DT, MAPK7, MAPK8, MAPK8IP3, MAPK8IP3-AS1, MAPK9, MAPK9-DT, MAPKAP1, MAPKAPK2, MAPKAPK5, MAPKAPK5-AS1, MAPKAPK5P1, MAPKBP1, MAPRE1, MAPRE2, MAPT, MARCHF2, MARCHF3, MARCHF4, MARCHF5, MARCHF6, MARCHF6-DT, MARCHF7, MARCHF8, MARCHF9,
MARF1, MARK2P4, MARK4, MARS1, MASP1, MAST1, MAST2, MAST3, MAST4, MASTL, MAT1A, MAT2A, MAT2B, MATCAP1, MATCAP2, MATK, MATN1-AS1, MATR3, MAU2, MAX, MAZ, MBD1, MBD2, MBD3, MBD4,
MBD5, MBD6, MBIP, MBLAC2, MBNL1, MBNL3, MBOAT7, MBP, MBTD1, MBTPS1, MBTPS2, MCAM, MCAT, MCCC2, MCEE, MCF2L, MCFD2, MCL1, MCM10, MCM2, MCM3, MCM3AP, MCM4, MCM5, MCM7,
MCM9, MCMBP, MCOLN1, MCRIP1, MCRIP2, MCRS1, MCTP1, MCTS1, MCTS2, MCU, MDC1, MDGA1, MDH1, MDH2, MDK, MDM2, MDM4, MDN1, MDP1, ME1, MEA1, MEAF6, MEAK7, MECP2, MECR,
MED11, MED14, MED15, MED16, MED17, MED18, MED19, MED20, MED22, MED23, MED24, MED26, MED27, MED28, MED28-DT, MED29, MED30, MED4, MED6, MED7, MED8, MEF2A, MEF2C, MEF2C-AS1, MEF2D,
MEG3, MEGF10, MEGF11, MEGF9, MEI1, MEIS1, MEIS2, MELTF-AS1, MEMO1, MEMO1P4, MEN1, MEPCE, MERTK, MESD, MET, METAP1, METAP1D, Metazoa_SRP, METRNL, METTL13, METTL14, METTL14-DT, METTL15, METTL18, METTL21A,
METTL23, METTL25, METTL25B, METTL26, METTL2A, METTL3, METTL4, METTL5, METTL6, METTL8, METTL9, MEX3A, MEX3B, MEX3C, MEX3D, MFAP1, MFAP4, MFF, MFF-DT, MFGE8, MFHAS1, MFN1, MFN2, MFNG, MFSD1,
MFSD6, MFSD8, MGAT1, MGAT4B, MGAT4C, MGAT5, MGME1, MGP, MGRN1, MGST3, MHENCR, MIA2, MIA2-AS1, MIA3, MIATNB, MIB1, MICAL2, MICAL3, MICALL1, MICB, MICOS10, MICOS10-DT, MICU1, MID1IP1, MIDEAS,
MIDEAS-AS1, MIDN, MIEF1, MIER1, MIF, MIGA1, MILIP, MILR1, MIMS1, MIMT1, MINCR, MINDY1, MINDY3, MINK1, MIOS, MIPEP, MIPEPP3, MIR100HG, MIR1208, MIR124-3, MIR1245B, MIR1273C, MIR1289-1, MIR1302-3, MIR130AHG,
MIR132, MIR145, MIR147A, MIR150, MIR153-1, MIR155HG, MIR181A2HG, MIR188, MIR191, MIR193BHG, MIR194-1, MIR199A2, MIR210, MIR210HG, MIR212, MIR221, MIR223HG, MIR22HG, MIR23A, MIR27A, MIR28, MIR301B, MIR3142HG, MIR3143, MIR3155A,
MIR3163, MIR3178, MIR3180-5, MIR3188, MIR3189, MIR3199-2, MIR3662, MIR3663, MIR3665, MIR3667HG, MIR3680-1, MIR3681HG, MIR378A, MIR378D2HG, MIR3913-1, MIR3926-2, MIR3928, MIR3929, MIR3939, MIR3945HG, MIR425, MIR4268, MIR4269, MIR4270, MIR4300,
MIR4303, MIR4307HG, MIR4330, MIR4425, MIR4434, MIR4435-2HG, MIR4441, MIR4452, MIR4453HG, MIR4462, MIR4466, MIR4471, MIR4490, MIR4510, MIR4512, MIR4515, MIR451B, MIR4521, MIR4522, MIR4526, MIR4527HG, MIR4530, MIR4536-1, MIR4638, MIR4672,
MIR4674, MIR4703, MIR4716, MIR4727, MIR4733, MIR4753, MIR4754, MIR4757, MIR4999, MIR5087, MIR5091, MIR5093, MIR5188, MIR5191, MIR532, MIR548AL, MIR550A2, MIR567, MIR5695, MIR5708, MIR607, MIR6083, MIR638, MIR6509, MIR651,
MIR6745, MIR6774, MIR6781, MIR6790, MIR6815, MIR6821, MIR6853, MIR6860, MIR7-3, MIR7-3HG, MIR7155, MIR7160, MIR759, MIR7702, MIR7845, MIR7974, MIR9-1HG, MIR9-3HG, MIRLET7IHG, MIS12, MIS18A, MIS18BP1, MISFA, MIX23, MKNK1,
MKNK2, MKRN2, MKRN2OS, MLEC, MLF1, MLF1-DT, MLF2, MLH1, MLKL, MLLT11, MLST8, MLXIP, MMAB, MMACHC, MMP19, MMP24OS, MMP7, MMUT, MNAT1, MNDA, MNT, MNX1, MOAP1, MOB1A, MOB3A,
MOB4, MOCS3, MOGAT2, MON1A, MON1B, MON2, MORC1, MORC2, MORC3, MORF4L2, MORN1, MORN2, MORN3, MORN5, MOSMO, MOSPD1, MOSPD3, MOV10, MOV10L1, MPC2, MPHOSPH10, MPHOSPH8, MPHOSPH9, MPLKIP, MPND,
MPO, MPP1, MPP7, MPRIP, MPST, MPV17, MPV17L2, MPZ, MPZL1, MPZL3, MRAS, MRFAP1, MRGBP, MRGPRF, MRM3, MROH8, MRPL1, MRPL10, MRPL11, MRPL12, MRPL13, MRPL16, MRPL17, MRPL18, MRPL2,
MRPL20, MRPL21, MRPL22, MRPL24, MRPL27, MRPL28, MRPL3, MRPL33, MRPL36, MRPL37, MRPL38, MRPL39, MRPL4, MRPL41, MRPL42, MRPL44, MRPL45, MRPL46, MRPL47, MRPL48, MRPL50, MRPL54, MRPL55, MRPL58, MRPS10,
MRPS11, MRPS15, MRPS16, MRPS18B, MRPS21, MRPS23, MRPS24, MRPS25, MRPS26, MRPS27, MRPS30, MRPS30-DT, MRPS31, MRPS31P5, MRPS33, MRPS35, MRPS7, MRRF, MRTFA, MRTO4, MS4A1, MS4A3, MS4A6A, MSANTD3, MSANTD4,
MSC-AS1, MSH3, MSH6, MSI2, MSL2, MSL3, MSMP, MSX1, MT-ND4, MT-ND4L, MT-TR, MTA2, MTA3, MTAP, MTARC1, MTBP, MTCH1, MTCL1, MTDH, MTERF1, MTERF3, MTERF4, MTF1, MTF2, MTFR1L,
MTFR2, MTHFD1L, MTHFD2, MTHFD2L, MTHFSD, MTIF2, MTIF3, MTLN, MTMR1, MTMR10, MTMR14, MTMR2, MTMR4, MTMR9, MTNAP1, MTND3P6, MTO1, MTOR, MTPN, MTRES1, MTREX, MTRFR, MTRR, MTSS1, MTTP,
MTURN, MTUS1, MUC13, MUC19, MUC4, MUL1, MUS81, MVB12A, MVD, MVK, MVP, MX2, MXD1, MXD3, MXD4, MXI1, MXRA7, MXRA8, MYADM, MYB, MYBL1, MYCBP2, MYCBPAP, MYCL, MYEF2,
MYEOV, MYG1, MYH10, MYH11, MYH15, MYH9, MYL11, MYL12-AS1, MYL12A, MYL12B, MYL5, MYL6, MYL6B-AS1, MYNN, MYO15A, MYO16, MYO18A, MYO18B, MYO1A, MYO1B, MYO1C, MYO1D, MYO1E, MYO3B-AS1, MYO5B,
MYO6, MYO7A, MYO9A, MYO9B, MYOF, MYORG, MYPOP, MYT1, MYT1L, MZB1, MZF1, MZT2A, MZT2B, N4BP1, N4BP2L1, N4BP2L2, N4BP3, NAA11, NAA35, NAA40, NAA50, NAA60, NAA80, NAB1, NABP1,
NABP2, NACA, NACC1, NADK, NADK2, NAE1, NAF1, NAGK, NAGPA, NAIF1, NAMPT, NAMPT-AS1, NANOS3, NANS, NAPEPLD, NAPG, NAPSA, NAPSB, NARF, NARF-AS2, NARS1, NARS2, NAT1, NAT10, NAT14,
NAT9, NAV2, NAV3, NBDY, NBEA, NBEAL1, NBEAL2, NBEAP2, NBPF1, NBPF11, NBPF12, NBPF15, NBPF19, NBPF25P, NBPF26, NBPF3, NBPF9, NBR1, NBR2, NCALD, NCAPG, NCAPG2, NCAPH2, NCBP1, NCBP2,
NCBP2-AS1, NCBP2AS2, NCBP3, NCDN, NCF2, NCF4, NCK2, NCKAP1, NCKAP1L, NCKAP5L, NCKIPSD, NCLN, NCOA3, NCOA4, NCOA7, NCOR1, NCOR2, NCR3LG1, NCSTN, NDC1, NDC80, NDE1, NDEL1, NDFIP1, NDFIP2,
NDFIP2-AS1, NDOR1, NDRG2, NDRG4, NDST2, NDUFA10, NDUFA11, NDUFA12, NDUFA13, NDUFA2, NDUFA3, NDUFA5, NDUFA6-DT, NDUFA7, NDUFA8, NDUFA9, NDUFAB1, NDUFAF3, NDUFAF5, NDUFAF6, NDUFAF8, NDUFB1, NDUFB10, NDUFB2, NDUFB2-AS1,
NDUFB3, NDUFB4, NDUFB5, NDUFB6, NDUFB7, NDUFB8, NDUFB9, NDUFS1, NDUFS2, NDUFS3, NDUFS5, NDUFS7, NDUFV1, NDUFV1-DT, NDUFV2, NDUFV2-AS1, NDUFV3, NEAT1, NECAB3, NECAP1, NECAP2, NECTIN1, NECTIN2, NECTIN3, NECTIN4,
NEDD1, NEDD4, NEDD4L, NEDD9, NEIL1, NEK1, NEK10, NEK2, NEK4, NEK8, NELFA, NELFCD, NELFE, NELL1, NEMF, NEMP1, NET1, NEU1, NEU3, NEU4, NEURL1-AS1, NEURL2, NEURL3, NEURL4, NEUROG2,
NF1, NF2, NFAT5, NFATC1, NFATC2IP, NFATC4, NFE2, NFE2L1, NFE2L1-DT, NFE2L2, NFIA-AS1, NFIB, NFIL3, NFIX, NFKB1, NFKB2, NFKBIA, NFKBIB, NFKBID, NFKBIE, NFKBIL1, NFKBIZ, NFS1, NFU1, NFX1,
NFXL1, NFYB, NFYC, NGEF, NGLY1, NGRN, NHEJ1, NHERF1, NHLRC2, NHLRC3, NIBAN1, NIBAN2, NIBAN3, NICOL1, NIF3L1, NIFK-AS1, NIN, NINJ1, NIP7, NIPA1, NIPA2, NIPBL, NIPSNAP1, NIPSNAP2, NIPSNAP3A,
NIPSNAP3B, NISCH, NKAIN1, NKAIN4, NKAP, NKAPD1, NKD2, NKG7, NKILA, NKIRAS1, NKRF, NKTR, NLE1, NLK, NLRP1, NLRP12, NLRP2, NLRP3, NLRP6, NLRP7, NLRX1, NMD3, NME1, NME1-NME2, NME2,
NME3, NME4, NME6, NME7, NMI, NMNAT1, NMRK1, NMT1, NMT2, NMUR1, NNMT, NOAZFP, NOB1, NOC3L, NOC4L, NOCT, NOD1, NOD2, NOL10, NOL11, NOL12, NOL3, NOL4, NOL6, NOL7,
NOL8, NOL9, NOLC1, NOMO1, NOP10, NOP14, NOP53, NOP56, NOP58, NOP9, NORAD, NOS1, NOS3, NOSIP, NOTCH1, NOTCH2NLA, NOX4, NOX5, NOXO1, NPC1, NPC2, NPFFR2, NPHP1, NPHS1, NPNT,
NPPC, NPRL2, NPRL3, NPSR1-AS1, NPTN, NPTXR, NPW, NR1D1, NR1D2, NR1H2, NR1H3, NR1I3, NR2C1, NR2C2, NR2F2, NR2F2-AS1, NR2F6, NR3C1, NR3C2, NR4A1, NR4A2, NR4A3, NR6A1, NRAD1, NRAV,
NRBF2, NRBP1, NRCAM, NRDC, NRDE2, NREP, NRF1, NRIP1, NRN1, NRP1, NRP2, NRSN2, NRSN2-AS1, NRXN1, NRXN3, NSA2, NSD1, NSDHL, NSF, NSFL1C, NSMAF, NSMCE1, NSMCE1-DT, NSMCE2, NSMCE4A,
NSMF, NSRP1, NSUN4, NSUN5, NSUN6, NSUN7, NT5C1B, NT5C1B-RDH14, NT5C3A, NT5DC2, NT5DC4, NT5E, NTAN1, NTM-AS3, NTMT1, NTMT2, NTS, NUB1, NUBP1, NUBP2, NUBPL, NUCB1, NUCB1-AS1, NUCB2, NUCKS1,
NUCLEOLIN, NUDC, NUDCD1, NUDCD2, NUDCD3, NUDT16L1, NUDT18, NUDT4, NUDT7, NUDT8, NUF2, NUFIP1, NUFIP2, NUMA1, NUP107, NUP133, NUP153, NUP155, NUP205, NUP210, NUP214, NUP37, NUP42, NUP54, NUP58,
NUP93, NUP93-DT, NUP98, NUPR1, NUS1, NUTM1, NUTM2A-AS1, NUTM2B-AS1, NVL, NWD1, NXF1, NXT1, NXT2, NYAP1, OAS3, OASL, OAT, OAZ1, OBSCN-AS1, OBSL1, OCEL1, OCIAD1, OCIAD2, OCRL, ODAD1,
ODAD2, ODAD3, ODAD4, ODAPH, ODF1, ODF2, ODF2L, ODR4, OGA, OGDH, OGDHL, OGFOD2, OGFRL1, OGG1, OGT, OIP5-AS1, OLFM2, OLFML2A, OLFML2B, OLFML3, OMA1, OPA1, OPA3, OPN4, OR10X1,
OR13C2, OR2L5, OR2Q1P, OR2W4P, OR3A4P, OR4K14, OR4K5, OR4S2, OR51B3P, OR51B5, OR51B6, OR51J1, OR52K1, OR5H5P, OR6C2, OR7E28P, OR7E36P, OR7E46P, OR9M1P, ORAI1, ORAI3, ORC1, ORC3, ORC4, ORC5,
ORC6, ORMDL1, ORMDL1P1, ORMDL2, ORMDL3, OS9, OSBP, OSBP2, OSBPL3, OSBPL7, OSBPL8, OSBPL9, OSCAR, OSCP1, OSER1, OSER1-DT, OSGEP, OSGEPL1, OSGEPL1-AS1, OSGIN2, OSM, OSTC, OSTM1, OTC, OTOA,
OTOF, OTOP2, OTUB1, OTUB2, OTUD1, OTUD3, OTUD4, OTUD5, OTUD7A, OTUD7B, OTULIN, OTULIN-DT, OTX1, OVCA2, OVOL1-AS1, OXCT1, OXNAD1, OXR1, OXSM, OXSR1, P2RX4, P2RX7, P2RY10, P2RY11, P2RY12,
P2RY6, P2RY8, P3H2, P3H3, P4HA2, P4HB, P4HTM, PA2G4, PABIR3, PABPC1, PABPC4, PABPN1, PACC1, PACRG, PACRGL, PACSIN1, PACSIN2, PACSIN3, PADI2, PADI4, PAEP, PAEPP1, PAF1, PAFAH1B1, PAFAH1B2,
PAFAH1B3, PAFAH2, PAH, PAICS, PAIP1, PAIP2, PAK1, PAK3, PALB2, PALD1, PALLD, PALM, PALS2, PAM, PAM16, PAN2, PANK1, PANK2, PANK3, PANK4, PAOX, PAPOLA, PAPSS1, PAPSS2, PAQR3,
PAQR4, PARAIL, PARD6A, PARD6B, PARGP1, PARK7, PARL, PARP1, PARP10, PARP11, PARP12, PARP14, PARP16, PARP2, PARP4, PARP6, PARPBP, PARS2, PARVB, PARVG, PATL1, PATL1-DT, PATZ1, PAWRP1, PAX6,
PAX8, PAX8-AS1, PAX9, PAXBP1, PAXIP1, PAXIP1-DT, PBK, PBRM1, PBX1, PBX2, PBX4, PCAT7, PCBD2, PCBP1, PCBP1-AS1, PCBP2, PCBP3, PCCA, PCCB, PCDH1, PCDH15, PCDHB18P, PCDHGA12, PCDHGB3, PCED1A,
PCED1B, PCED1B-AS1, PCF11, PCGF1, PCGF2, PCGF3, PCGF5, PCGF6, PCID2, PCK1, PCLAF, PCM1, PCMTD2, PCNP, PCNX2, PCNX3, PCNX4, PCNX4-DT, PCOLCE, PCOLCE-AS1, PCP4L1, PCSK2, PCSK4, PCSK6, PCSK6-AS1,
PCSK7, PCTP, PCYOX1L, PCYT1A, PCYT2, PDAP1, PDCD1, PDCD1LG2, PDCD2L, PDCD6, PDCD7, PDCL, PDCL2P2, PDCL3, PDE11A, PDE1A, PDE1B, PDE2A, PDE2A-AS1, PDE4A, PDE4D, PDE4DIP, PDE4DIPP6, PDE6D, PDE6G,
PDE7A, PDE7B, PDE8A, PDE9A, PDGFRB, PDHA1, PDHB, PDIA4, PDIA6, PDIK1L, PDLIM3, PDLIM7, PDP1, PDP2, PDPR, PDPR2P, PDRG1, PDS5B, PDXDC1, PDXDC2P, PDXDC2P-NPIPB14P, PDXK, PDZD7, PDZD8, PDZK1,
PEA15, PEAK1, PEBP4-AS1, PECAM1, PECR, PEF1, PEG3, PELI3, PELP1, PELP1-DT, PEMT, PEPD, PER1, PER2, PER3, PERP, PES1, PET100, PEX1, PEX10, PEX11B, PEX11G, PEX12, PEX14, PEX26,
PEX3, PEX39, PEX5L-AS2, PEX6, PFAS, PFDN1, PFDN4, PFDN5, PFKFB2, PFKFB3, PFKFB3-AS1, PFKL, PFKM, PFKP, PFN1, PFN2, PFN3, PFN4, PGAM1, PGAM5, PGAP2, PGAP3, PGAP4, PGAP6, PGBD2,
PGBD3P1, PGBD4, PGC, PGD, PGK1, PGM1, PGM2, PGM2L1, PGP, PGPEP1, PGS1, PHACTR1, PHACTR2, PHACTR3, PHACTR4, PHB1, PHB2, PHC1, PHC3, PHETA1, PHF1, PHF11, PHF12, PHF14, PHF19,
PHF2, PHF20, PHF20L1, PHF21A, PHF21B, PHF23, PHF24, PHF5A, PHF7, PHF8, PHKA2, PHKB, PHKG2, PHLDB2, PHLPP1, PHLPP2, PHOSPHO2, PHPT1, PHRF1, PHTF2, PHYH, PHYHIP, PI4K2A, PI4K2B, PI4KA,
PICALM, PICK1, PIDD1, PIERCE2, PIEZO1, PIEZO2, PIF1, PIGA, PIGB, PIGBOS1, PIGC, PIGF, PIGG, PIGH, PIGK, PIGL, PIGS, PIGT, PIGU, PIGV, PIGX, PIH1D1, PIH1D2, PIK3AP1, PIK3C3,
PIK3CA, PIK3CA-DT, PIK3IP1, PIK3R1, PIK3R3, PIK3R4, PIKFYVE, PILRA, PILRB, PIM1, PIM2, PIMREG, PINK1, PINX1, PIP4K2A, PIP4K2B, PIP4P1, PIP5K1C, PIP5KL1, PISD, PITHD1, PITPNA, PITPNB, PITPNM2, PITPNM3,
PITRM1, PITX1, PJA1, PJA2, PKD1, PKD1L2, PKDCC, PKHD1L1, PKIA, PKIB, PKM, PKMYT1, PKN1, PKN2, PKN3, PKNOX1, PKP4-AS1, PLA1A, PLA2G12B, PLA2G4C, PLA2G4E-AS1, PLA2G6, PLAA, PLAAT3, PLAG1,
PLAGL2, PLAT, PLAU, PLAUR, PLBD2, PLCD1, PLCD3, PLCG1, PLCL2, PLCXD1, PLCXD2, PLCZ1, PLD3, PLD6, PLEC, PLEK, PLEKHA1, PLEKHA2, PLEKHA4, PLEKHA8, PLEKHB1, PLEKHB2, PLEKHF2, PLEKHG1, PLEKHG2,
PLEKHG4, PLEKHG5, PLEKHH1, PLEKHH2, PLEKHH3, PLEKHJ1, PLEKHM1, PLEKHM1P1, PLEKHO1, PLEKHO2, PLGRKT, PLIN1, PLIN3, PLK2, PLK3, PLK4, PLOD3, PLPBP, PLPP3, PLPP5, PLPP6, PLPP7, PLRG1, PLS1, PLSCR1,
PLSCR2, PLTP, PLXDC1, PLXNA2, PLXNA3, PLXNC1, PMAIP1, PMCH, PMEL, PMEPA1, PMF1, PMF1-BGLAP, PMPCA, PMPCB, PMS1, PMS2, PMS2P4, PMVK, PNCK, PNISR, PNMA1, PNMA5, PNMA8C, PNMT, PNN,
PNO1, PNOC, PNPLA1, PNPLA2, PNPLA4, PNPLA6, PNPLA7, PNPLA8, PNPO, PNPT1, PNRC1, PNRC1-DT, PNRC2, POC1A, POC1B-GALNT4, POC5, PODNL1, POFUT1, POFUT4, POGK, POGLUT3, POGZ, POLA1, POLA2, POLB,
POLD3, POLD4, POLDIP2, POLDIP3, POLE, POLE3, POLG, POLG-DT, POLG2, POLH, POLI, POLK, POLL, POLN, POLR1A, POLR1B, POLR1F, POLR1G, POLR1H, POLR1HASP, POLR2C, POLR2E, POLR2H, POLR2J, POLR2J3-UPK3BL2,
POLR2J4, POLR2L, POLR2M, POLR3A, POLR3C, POLR3E, POLR3F, POLR3G, POLR3GL, POLRMT, POM121, POM121C, POMGNT2, POMT2, PON2, POP4, POP5, POP7, POR, PORCN, POT1, POU1F1, POU2AF1, POU2F2, POU6F2,
POU6F2-AS1, PPA1, PPA2, PPAN, PPAN-P2RY11, PPARD, PPARGC1A, PPAT, PPATP1, PPCDC, PPCS, PPDPF, PPFIA2-AS2, PPFIA3, PPFIBP1, PPFIBP2, PPHLN1, PPIA, PPIAP57, PPIB, PPIG, PPIL3, PPIL4, PPIL6, PPIP5K2,
PPM1A, PPM1B, PPM1D, PPM1F, PPM1G, PPM1J, PPM1K, PPM1K-DT, PPM1L, PPM1M, PPM1N, PPME1, PPP1CA, PPP1CB, PPP1CC, PPP1R10, PPP1R11, PPP1R12A, PPP1R12A-AS1, PPP1R12B, PPP1R12C, PPP1R13L, PPP1R15A, PPP1R15B, PPP1R16B,
PPP1R17, PPP1R2, PPP1R26, PPP1R2C, PPP1R37, PPP1R3D, PPP1R3F, PPP1R8, PPP1R9B, PPP2CA, PPP2CB, PPP2R1A, PPP2R2A, PPP2R2D, PPP2R3B, PPP2R5B, PPP2R5C, PPP2R5D, PPP3CB, PPP3CB-AS1, PPP3CC, PPP3R1, PPP4C, PPP4R2, PPP4R3A,
PPP4R3B, PPP4R3B-DT, PPP5D1P, PPP6C, PPP6R1, PPP6R2, PPP6R3, PPT1, PPT2, PPT2-EGFL8, PPTC7, PPWD1, PQBP1, PRAMENP, PRC1, PRCC, PRCD, PRCP, PRDM10, PRDM10-DT, PRDM11, PRDM2, PRDM4, PRDM8, PRDX1,
PRDX2, PRDX5, PRDX6, PREB, PRECSIT, PRELID3A, PREPL, PRICKLE1, PRICKLE2, PRICKLE2-AS3, PRICKLE3, PRICKLE4, PRIM1, PRIM2, PRKACA, PRKAR1A, PRKAR2B, PRKCA, PRKCB, PRKCE, PRKCH, PRKCI, PRKCQ, PRKCQ-AS1, PRKCSH,
PRKCZ, PRKD1, PRKD2, PRKD3, PRKD3-DT, PRKDC, PRKG1, PRKG2, PRKN, PRKRIP1, PRLH, PRLR, PRMT1, PRMT2IP, PRMT3, PRMT9, PRNP, PROB1, PROCA1, PROP1, PROS1, PROSER1, PROSER3, PRP4K, PRPF18,
PRPF31, PRPF38A, PRPF4, PRPF40A, PRPF40B, PRPF6, PRPSAP1, PRPSAP2, PRR12, PRR14, PRR14L, PRR3, PRR5, PRRC2A, PRRC2B, PRRC2C, PRRG4, PRRT1, PRRT3, PRSS12, PRSS16, PRSS23, PRSS27, PRSS3, PRSS30P,
PRSS3P4, PRUNE1, PRX, PRXL2B, PRXL2C, PSAT1, PSD4, PSEN2, PSENEN, PSG11, PSG6, PSIP1, PSKH2, PSMA1, PSMA3-AS1, PSMA5, PSMA6, PSMA7, PSMB1, PSMB4, PSMB5, PSMB6, PSMB7, PSMB8, PSMB9,
PSMC1, PSMC2, PSMC3IP, PSMC4, PSMC5, PSMD1, PSMD10, PSMD11, PSMD12P1, PSMD13, PSMD14, PSMD14-DT, PSMD2, PSMD3, PSMD6, PSMD8, PSME3, PSME3IP1, PSMF1, PSMG1, PSMG3-AS1, PSMG4, PSPH, PSTK, PTBP1,
PTBP3, PTCD2, PTCD3, PTCH1, PTDSS1, PTDSS2, PTGDS, PTGER4, PTGES2, PTGES2-DT, PTGES3, PTGES3L, PTGES3L-AARSD1, PTK2, PTK2B, PTK6, PTMA, PTMS, PTOV1, PTP4A1, PTP4A2, PTPA, PTPDC1, PTPN12, PTPN13,
PTPN18, PTPN21, PTPN22, PTPN23, PTPN23-DT, PTPN4, PTPN6, PTPRC, PTPRF, PTPRG, PTPRG-AS1, PTPRH, PTPRK, PTPRN, PTPRO, PTPRQ, PTPRS, PTPRU, PTPRZ1, PTRH1, PTRH2, PTRHD1, PTS, PUM1, PUM2,
PUM3, PURA, PURB, PUS3, PUS7L, PUSL1, PVALB, PVRIG, PVT1, PWP1, PWWP2A, PXK, PXMP2, PXMP4, PXN-AS1, PYCARD, PYCR1, PYCR2, PYGB, PYGO2, PYM1, QARS1, QKI, QPCTL, QSOX1,
QSOX2, QTGAL, QTRT1, R3HCC1L, R3HDM2, R3HDM2-DT, RAB10, RAB11A, RAB11B, RAB11FIP1, RAB11FIP2, RAB11FIP3, RAB11FIP4, RAB18, RAB1A, RAB1B, RAB21, RAB22A, RAB23, RAB25, RAB26, RAB27A, RAB28, RAB2B, RAB30,
RAB30-DT, RAB33A, RAB33B, RAB35, RAB37, RAB39A, RAB3A, RAB40C, RAB43, RAB4B, RAB5A, RAB5B, RAB5C, RAB5IF, RAB6A, RAB6B, RAB7A, RAB8B, RABEP2, RABGAP1, RABGAP1L, RABGEF1, RABGGTA, RABL2A, RABL6,
RAC1, RAC2, RAC3, RACGAP1, RACK1, RAD17, RAD18, RAD21, RAD23A, RAD23B, RAD50, RAD51AP1, RAD51AP2, RAD51C, RAD52, RAD54B, RAD54L, RAD9B, RADIL, RAE1, RAET1M, RAF1, RAI1, RAI14, RALA,
RALB, RALBP1, RALGAPA1, RALGAPA2, RALGAPB, RALGDS, RALGPS1, RALY, RAMP1, RAMP2, RAN, RANBP1, RANBP10, RANBP2, RANBP6, RANBP9, RANGAP1, RANGRF, RAP1B, RAP1GDS1, RAP2A, RAP2C, RAP2C-AS1, RAPGEF1, RAPGEF2
